# Blau syndrome ORPHA:90340

Organism: Homo sapiens
Source: Enrichr library Orphanet Augmented 2021
Set type: genes associated with a disease
Resource: http://www.orphadata.org/

Genes (101):
- ADAM8 (ADAM metallopeptidase domain 8)
- ADGRE3 (adhesion G protein-coupled receptor E3)
- AOAH (acyloxyacyl hydrolase)
- APOBR (apolipoprotein B receptor)
- AQP9 (aquaporin 9)
- ARHGAP30 (Rho GTPase activating protein 30)
- BIN2 (bridging integrator 2)
- C19orf38 (chromosome 19 open reading frame 38)
- CCL4 (C-C motif chemokine ligand 4)
- CCR1 (C-C motif chemokine receptor 1)
- CCR2 (C-C motif chemokine receptor 2)
- CCR5 (C-C motif chemokine receptor 5)
- CD244 (CD244 molecule)
- CD300A (CD300a molecule)
- CD300C (CD300c molecule)
- CD300LB (CD300 molecule like family member b)
- CD300LF (CD300 molecule like family member f)
- CD48 (CD48 molecule)
- CD53 (CD53 molecule)
- CD86 (CD86 molecule)
- CEACAM4 (CEA cell adhesion molecule 4)
- CLEC12A (C-type lectin domain family 12 member A)
- CLEC7A (C-type lectin domain containing 7A)
- CSF2RB (colony stimulating factor 2 receptor subunit beta)
- CTSS (cathepsin S)
- CYTH4 (cytohesin 4)
- CYTIP (cytohesin 1 interacting protein)
- DAPP1 (dual adaptor of phosphotyrosine and 3-phosphoinositides 1)
- DOK2 (docking protein 2)
- DPEP2 (dipeptidase 2)
- FGD2 (FYVE, RhoGEF and PH domain containing 2)
- FGD3 (FYVE, RhoGEF and PH domain containing 3)
- FGR (FGR proto-oncogene, Src family tyrosine kinase)
- FPR2 (formyl peptide receptor 2)
- GBP5 (guanylate binding protein 5)
- GPR132 (G protein-coupled receptor 132)
- HCAR3 (hydroxycarboxylic acid receptor 3)
- HCK (HCK proto-oncogene, Src family tyrosine kinase)
- HK3 (hexokinase 3)
- IL10RA (interleukin 10 receptor subunit alpha)
- IL1RN (interleukin 1 receptor antagonist)
- IRF5 (interferon regulatory factor 5)
- ITGAL (integrin subunit alpha L)
- ITGAM (integrin subunit alpha M)
- ITGAX (integrin subunit alpha X)
- ITGB2 (integrin subunit beta 2)
- ITGB7 (integrin subunit beta 7)
- JAML (junction adhesion molecule like)
- LILRA1 (leukocyte immunoglobulin like receptor A1)
- LILRB1 (leukocyte immunoglobulin like receptor B1)
- LILRB2 (leukocyte immunoglobulin like receptor B2)
- LIPN (lipase family member N)
- LSP1 (lymphocyte specific protein 1)
- LY86 (lymphocyte antigen 86)
- MNDA (myeloid cell nuclear differentiation antigen)
- MPEG1 (macrophage expressed 1)
- MS4A14 (membrane spanning 4-domains A14)
- MYO1F (myosin IF)
- MYO1G (myosin IG)
- NCF1 (neutrophil cytosolic factor 1)
- NCF1B (neutrophil cytosolic factor 1B (pseudogene))
- NCF1C (neutrophil cytosolic factor 1C (pseudogene))
- NCF2 (neutrophil cytosolic factor 2)
- NCF4 (neutrophil cytosolic factor 4)
- NFAM1 (NFAT activating protein with ITAM motif 1)
- NOD2 (nucleotide binding oligomerization domain containing 2)
- PARVG (parvin gamma)
- PIK3R5 (phosphoinositide-3-kinase regulatory subunit 5)
- PIK3R6 (phosphoinositide-3-kinase regulatory subunit 6)
- PLEK (pleckstrin)
- PSTPIP1 (proline-serine-threonine phosphatase interacting protein 1)
- PTAFR (platelet activating factor receptor)
- PTPN6 (protein tyrosine phosphatase non-receptor type 6)
- RASAL3 (RAS protein activator like 3)
- RIPK3 (receptor interacting serine/threonine kinase 3)
- RNASE6 (ribonuclease A family member 6)
- S100A12 (S100 calcium binding protein A12)
- S100A8 (S100 calcium binding protein A8)
- S100A9 (S100 calcium binding protein A9)
- SASH3 (SAM and SH3 domain containing 3)
- SELL (selectin L)
- SIGLEC5 (sialic acid binding Ig like lectin 5)
- SIGLEC7 (sialic acid binding Ig like lectin 7)
- SIGLEC9 (sialic acid binding Ig like lectin 9)
- SLAMF1 (signaling lymphocytic activation molecule family member 1)
- SNX20 (sorting nexin 20)
- SPI1 (Spi-1 proto-oncogene)
- TAGAP (T cell activation RhoGTPase activating protein)
- TASL (TLR adaptor interacting with endolysosomal SLC15A4)
- THEMIS2 (thymocyte selection associated family member 2)
- TIPE2 (TNF alpha induced protein 8 like 2)
- TLR1 (toll like receptor 1)
- TLR2 (toll like receptor 2)
- TLR8 (toll like receptor 8)
- TNF (tumor necrosis factor)
- TRAF3IP3 (TRAF3 interacting protein 3)
- TREM1 (triggering receptor expressed on myeloid cells 1)
- TYMP (thymidine phosphorylase)
- TYROBP (transmembrane immune signaling adaptor TYROBP)
- VNN2 (vanin 2)
- WAS (WASP actin nucleation promoting factor)
